# Chronic visceral acid sphingomyelinase deficiency

Organism: Homo sapiens
Source: Orphanet rare diseases and associated genes

A rare autosomal recessive, chronic, acid sphingomyelinase deficiency characterized clinically by onset in childhood with hepatosplenomegaly, growth retardation, interstitial lung disease and absence of neurodegenerative disorders.

Associated genes (1):
- SMPD1 (sphingomyelin phosphodiesterase 1): disease-causing germline mutation(s) (loss of function), PMID:19405096

Identifier: ORPHA:77293
Parent terms: is a Acid sphingomyelinase deficiency; is a Rare hypercholesterolemia; is a Rare hereditary metabolic disease with peripheral neuropathy; is a Rare syndromic intellectual disability without multiple congenital anomalies/dysmorphic syndrome
